Organism: Rattus norvegicus
Source: Alliance of Genome Resources disease annotations
Evidence codes: IEA electronic annotation

Associated genes (1):
- Tsen54 (tRNA splicing endonuclease subunit 54): implicated via orthology, IEA based on TSEN54 (Hsa)

Disease: pontocerebellar hypoplasia type 5
A pontocerebellar hypoplasia that is characterized by severe olivopontocerebellar hypoplasia and degeneration leading to early lethality, has material basis in autosomal recessive inheritance of mutation in the TSEN54 gene.
Identifier: DOID:0060274
Synonyms: fetal-onset olivopontocerebellar hypoplasia; PCH5
Parent terms: is a pontocerebellar hypoplasia
